# proline-tRNA ligase activity

Organism: Bos taurus
Source: Gene Ontology annotations
Aspect: molecular function
Evidence codes: IEA electronic annotation

Catalysis of the reaction: ATP + L-proline + tRNA(Pro) = AMP + diphosphate + L-prolyl-tRNA(Pro).

Genes annotated directly (2):
- EPRS1 (glutamyl-prolyl-tRNA synthetase 1): enables, IEA
- PARS2 (prolyl-tRNA synthetase 2, mitochondrial): enables, IEA

Identifier: GO:0004827
Synonyms: prolyl-tRNA synthetase activity
Parent terms: is a aminoacyl-tRNA ligase activity
